# TPM3

Organism: Homo sapiens
Source: miEAA, NPInter precursor

microRNAs (2):
hsa-mir-30c-1 hsa-mir-150
